# cataract 5 multiple types

Organism: Mus musculus
Source: Alliance of Genome Resources disease annotations
Evidence codes: IEA electronic annotation; TAS traceable author statement

A cataract that has material basis in heterozygous mutation in the gene that encodes heat-shock transcription factor-4 (HSF4) on chromosome 16q22.

Associated genes (1):
- Hsf4 (heat shock transcription factor 4): implicated, TAS (Tg(Hsf4/EGFP)N7Spbh) PMID:25168898; TAS (Hsf4<ldis1>) PMID:22162625 | implicated via orthology, IEA based on HSF4 (Hsa)

Identifier: DOID:0110255
Synonyms: CAM; Cataract, Marner Type; CTM; CTRCT5; early onset cataract; HSF4-RELATED DISORDER
Parent terms: is a autosomal dominant disease; is a cataract
